PFOCR Pathway Figure Associations 2024
Organism: Homo sapiens
Source: Harmonizome
Sets of genes/proteins extracted from pathway figures in research publications using optical character recognition, updated for 2024

## PMC3096496__F6
Model depicting the generation and consequences of ROS-mediated base damage (Pathway Figure Optical Character Recognition, )
Genes: MBD4, NEIL1, NEIL2, NTHL1, UNG

## PMC2757940__F2
Major components of FGF and HH signaling pathways (Pathway Figure Optical Character Recognition, )
Genes: FRS2, GRB2, SMO, SUFU

## PMC2931413__F1
Hermaphroditism in Caenorhabditis nematodes.(A) The Caenorhabditis hermaphrodite gonad (Pathway Figure Optical Character Recognition, )
Genes: SDC1, SDC2, SDC3

## PMC3014093__F3
Upper panel (Pathway Figure Optical Character Recognition, )
Genes: LIG1, WRN, XRCC1, XRCC4

## PMC3103318__F7
Model pathway for genistein-induced ASAH1 transcription in MCF-7 cells (Pathway Figure Optical Character Recognition, )
Genes: ABCC1, ABCG2, ASAH1, CCNB2, SP1

## PMC2880683__F1
Insulin signaling pathway (Pathway Figure Optical Character Recognition, )
Genes: IRS1, MTOR, PDK1, PDK2, PTEN, RICTOR

## PMC2844640__F1
Role of Radiation-induced TGF-beta Signaling in Cancer Therapy (Pathway Figure Optical Character Recognition, )
Genes: SMAD2, SMAD3, SMAD4, SMAD7, TGFBR1

## PMC316396__F7
Axial and appendicular cartilage (Pathway Figure Optical Character Recognition, )
Genes: GATA4, PAX1, SHH

## PMC3097535__F4
Global gene expression and Ingenuity biological functions analysis on PCB 153 and 138 induced human PBMC in vitro reveals differential mode(s) of action in developing toxicities. (Pathway Figure Optical Character Recognition, )
Genes: CP, CTNND2, F2RL1, RPL23A

## PMC2725945__F1
Stabilization, degradation, and activation of the Ci/Gli proteins by the Hh signaling pathway (Pathway Figure Optical Character Recognition, )
Genes: SMO, SPOP, SUFU

## PMC2828273__F1
Interconnections between p53 and IGF-1/AKT/mTOR pathways (Pathway Figure Optical Character Recognition, )
Genes: IGFBP3, MDM2, PDK1, PDK2, PTEN, RHEB

## PMC2800820__F1
Multiple pro-inflammatory mediators in the tumor microenvironment increase the accumulation of MDS cells and enhance their immunosuppressive activity (Pathway Figure Optical Character Recognition, )
Genes: C3, MT-CO2, IL1B

## PMC3138369__F1
Signaling pathway for epidermal growth factor receptor (EGFR) (Pathway Figure Optical Character Recognition, )
Genes: EGFR, GRB2, KIN, MTOR, PTEN, SON

## PMC3249418__F3
Migration of marginal zone precursor B cells regulated by type I interferon (IFN) and IL-17 (Pathway Figure Optical Character Recognition, )
Genes: CD4, CD69, CD86, CXCL13, CXCR5, PDC

## PMC2878081__F7
Schematic overview of the pyruvate/isocitrate cycle and OGC, important components of the pathway regulating glucose- and glutamine-stimulated insulin secretion (Pathway Figure Optical Character Recognition, )
Genes: CIC, GLUD1, PC

## PMC2955764__F1
Sonic hedgehog signaling pathway (Pathway Figure Optical Character Recognition, )
Genes: HHIP, SHH, SMO, STK36, SUFU

## PMC3246665__F6
Diagram of signalling pathways indicating the possible mechanism by which sildenafil reverses the memory deficits in aged transgenic Tg2576 mice (Pathway Figure Optical Character Recognition, )
Genes: ARC, BDNF, CDK5

## PMC3135180__F3
Convergent stem cell regulatory networks control expression of key stem cell genes (Pathway Figure Optical Character Recognition, )
Genes: LEF1, NANOG, SOX2

## PMC3083963__F1
Brain-derived neurotrophic factor (BDNF) gene and stimulated intracellular signaling cascades after activation of tropomyosin-related kinase (Trk)B (Pathway Figure Optical Character Recognition, )
Genes: BDNF, GAB1, GRB2, SHE

## PMC2896964__F1
Schematic representation of the possible interactions between HIV-1 and the host miRNA-guided RNA silencing pathway (Pathway Figure Optical Character Recognition, )
Genes: AGO2, CD4, DGCR8, DROSHA

## PMC2873439__F7
CXCR5 activate PI3K isoforms through GAlpha-Src-FAK pathway or via GB/G pathway leading to subsequent activation of ERK1/2 (Pathway Figure Optical Character Recognition, )
Genes: CXCR5, DOCK2, PI3, PTEN, SRC

## PMC3248275__F7
Developmental stage determines estrogen receptor alpha expression and non-genomic mechanisms that control IGF-1 signaling and mammary proliferation in mice (Pathway Figure Optical Character Recognition, )
Genes: CCND1, GRB2, IGF1, IGF1R, IRS1

## PMC2915700__F6
Schematic representation of the line of events by which HA modulates the leukocyte-EC interaction (Pathway Figure Optical Character Recognition, )
Genes: CD44, HAS2, IL1B

## PMC2744654__F5
ProMeTra visualization of relative metabolite pools and transcript abundances during fermentation of the l-lysine producer C (Pathway Figure Optical Character Recognition, )
Genes: ACR, DLD, HADH

## PMC2970711__F7
Scheme of cross-talk interactions between TIM-3, Gal-9 and TLR4 signaling networks (Pathway Figure Optical Character Recognition, )
Genes: CXCL1, CXCL12, IL1B, TLR4

## PMC3226315__F1
Recent focus in JMML has concentrated on using the information gained from knowledge of these molecular defects in order to design targeted drug therapy (Pathway Figure Optical Character Recognition, )
Genes: GRB2, JAK2, NF1

## PMC3179949__F6
A schematic representation showing 17Beta-estradiol inhibition of uPA and MMP-9 expression, and cell motility via suppression of JNK1/2 pathway in human LoVo colon cancer cells (Pathway Figure Optical Character Recognition, )
Genes: NMB, TIMP1, TIMP2, TIMP3

## PMC2882734__F6
Pathways of VLC-PUFA biosynthesis (Pathway Figure Optical Character Recognition, )
Genes: ELOVL1, ELOVL2, ELOVL3, ELOVL4, ELOVL5

## PMC2881280__F1
Schematic representation of the proposed enzymatic steps in the FAC -elicited JA biosynthesis pathway regulated by SIPK, WIPK and NPR1 (Pathway Figure Optical Character Recognition, )
Genes: GLA, LOX, NPR1

## PMC2996236__F5
Pathogenesis of the complement-mediated autoinflammatory disease atypical hemolytic uremic syndrome (Pathway Figure Optical Character Recognition, )
Genes: C5, CFB, CFI

